nuclear type mitochondrial complex I deficiency 30
Danio rerio, Alliance of Genome Resources disease annotations

A nuclear type mitochondrial complex I deficiency that has material basis in hemizygous mutation in the NDUFB11 gene on chromosome Xp11.3.

Identifier: DOID:0112098
Synonyms: MC1DN30
Parent terms: is a X-linked recessive disease; is a nuclear type mitochondrial complex I deficiency
Evidence codes: IEA electronic annotation

Associated genes (1):
- ndufb11 (NADH:ubiquinone oxidoreductase subunit B11): implicated via orthology, IEA based on NDUFB11 (Hsa)
